Organism: Homo sapiens
Source: GenCC gene-disease validity submissions

Genes (1):
- DSP (desmoplakin): strong (autosomal dominant, Labcorp Genetics (formerly Invitae)) PMID:15941723 PMID:16061754; definitive (autosomal dominant, G2P) PMID:11063735 PMID:20716751; definitive (autosomal recessive, G2P) PMID:11063735 PMID:20716751

Disease: arrhythmogenic right ventricular dysplasia 8
Identifier: MONDO:0011831
